Disease: Alzheimer's disease 2
Species: Danio rerio
Database: Alliance of Genome Resources disease annotations
Description: An Alzheimer's disease that is characterized by an association of the apolipoprotein E E4 allele.
Identifier: DOID:0110035
Synonyms: AD2; Alzheimer's Disease Type 2; Alzheimer Disease 2; Alzheimer Disease 2, Late-Onset; Alzheimer Disease Associated With Apoe4; Alzheimer disease associated with APOE E4
Parent terms: is a autosomal dominant disease; is a Alzheimer's disease
Evidence codes: IEA electronic annotation

Associated genes (2):
- apoea (apolipoprotein Ea): implicated via orthology, IEA based on APOE (Hsa)
- apoeb (apolipoprotein Eb): implicated via orthology, IEA based on APOE (Hsa)
